activin receptor signaling pathway (GO:0032924)
Danio rerio, FishEnrichr library GO Biological Process 2018

Set type: genes annotated to a Gene Ontology biological process

Genes (14):
acvr2ab, LOC100331938, tgfbr1a, acvr1ba, rab5ab, acvr2aa, prex1, acvr1bb, tgfbr2b, acvr2ba, si:dkey-101k6, tdgf1, tgfbr1b, dand5
